endonuclease activity
Drosophila melanogaster, Gene Ontology annotations

Catalysis of the cleavage of ester linkages within nucleic acids by creating internal breaks.

Identifier: GO:0004519
Parent terms: is a nuclease activity
Child terms with annotated genes: DNA endonuclease activity (40); RNA endonuclease activity (57)
Aspect: molecular function
Evidence codes: IBA biological aspect of ancestor; IEA electronic annotation; ISS sequence or structural similarity

Genes annotated directly (3):
- Fen1 (Flap endonuclease 1): enables, ISS PMID:10908583
- CG7139 (uncharacterized protein): enables, IBA
- Dis3 (Dis3): enables, IBA; IEA

Genes annotated directly: enables, IEA (10):
- rnh1 (ribonuclease H1)
- mus201 (mutagen-sensitive 201)
- CG33346 (uncharacterized protein)
- Tengl2 (Testis EndoG-Like 2)
- CG42391 (uncharacterized protein)
- CG32075 (uncharacterized protein)
- Rrp1 (Recombination repair protein 1)
- CG8679 (uncharacterized protein)
- mre11 (meiotic recombination 11)
- EndoG (Endonuclease G)

Further genes annotated to more specific terms (67):
- Drep4 (DNA fragmentation factor-related protein 4)
- CG2124 (uncharacterized protein)
- mei-9 (meiotic 9)
- CG14120 (uncharacterized protein)
- Mlh1 (Mlh1)
- CG2145 (uncharacterized protein)
- Tengl4 (Testis EndoG-Like 4)
- Cpsf73 (Cleavage and polyadenylation specificity factor 73)
- Regnase-1 (Regnase 1)
- RNaseZ (Ribonuclease Z)
- Nthl1 (Nth-like DNA glycosylase 1)
- Tsen34 (tRNA splicing endonuclease subunit 34)
- AGO1 (Argonaute-1)
- mldr (mulder)
- CG2972 (uncharacterized protein)
- RNASEK (Ribonuclease kappa)
- zuc (zucchini)
- Pop1 (POP1 ribonuclease P/MRP subunit)
- Tengl3 (Testis EndoG-Like 3)
- Dcr-1 (Dicer-1)
- IntS11 (Integrator 11)
- CG14118 (uncharacterized protein)
- CG14062 (uncharacterized protein)
- Ude (Uracil-DNA degrading factor)
- RNaseMRP:RNA (Ribonuclease MRP RNA)
- slx1 (nuclease slx1)
- Ogg1 (8-oxoguanine DNA glycosylase)
- Rpp14b (Ribonuclease P/MRP subunit p14 b)
- CG12375 (uncharacterized protein)
- Pms2 (Pms2)
- RNaseP:RNA (Ribonuclease P RNA)
- DNaseII (Deoxyribonuclease II)
- Rpp14a (Ribonuclease P/MRP subunit p14 a)
- RpLP0 (Ribosomal protein LP0)
- Clp (Clipper)
- Ire1 (Inositol-requiring enzyme-1)
- Rtc1 (Rtc1)
- EndoU (Endoribonuclease U-specific)
- AGO2 (Argonaute 2)
- CG11269 (uncharacterized protein)
- Tsen2 (tRNA splicing endonuclease subunit 2)
- CG42360 (uncharacterized protein)
- RNaseX25 (Ribonuclease X25)
- CG13690 (uncharacterized protein)
- CG3819 (uncharacterized protein)
- drosha (drosha)
- Tengl1 (Testis EndoG-Like 1)
- piwi (P-element induced wimpy testis)
- RpS3 (Ribosomal protein S3)
- AGO3 (Argonaute 3)
- CG9117 (uncharacterized protein)
- tos (tosca)
- mus81 (mus81)
- Swt1 (Swt1 RNA endoribonuclease)
- CG6171 (uncharacterized protein)
- aub (aubergine)
- Smg6 (Smg6)
- Trax (Translin associated factor X)
- Dcr-2 (Dicer-2)
- CG6839 (uncharacterized protein)
- Tudor-SN (Tudor staphylococcal nuclease)
- ldbr (lariat debranching enzyme)
- Gen (XPG-like endonuclease)
- AlkB (AlkB)
- Sid (Stress induced DNase)
- Dna2 (DNA replication helicase/nuclease 2)
- CG12917 (uncharacterized protein)
